Disease: Autosomal recessive limb-girdle muscular dystrophy, type 28
Species: Homo sapiens
Database: Orphanet rare diseases and associated genes
Identifier: ORPHA:653725
Parent terms: is a Autosomal recessive limb-girdle muscular dystrophy

Associated genes (1):
- HMGCR (3-hydroxy-3-methylglutaryl-CoA reductase): disease-causing germline mutation(s), PMID:36745799 PMID:37167966
